schwann cell line
Homo sapiens, Harmonizome dataset TISSUES Text-mining Tissue Protein Expression Evidence Scores

Set type: tissue
Association: protein-tissue associations from automated text-mining of biomedical literature
Measurement: association by text-mining

Genes (73):
NF1 MAG NRG1 MPZ GDNF ZNF185 PMP22 RAB3C CNTF EPB41L2 NRG2 GDI2 ADGRG6 RAB3B NGF ERBB3 GAL3ST1 SOX10 PTOV1 MBP NGFR PDIA3 CD9 DLG1 ERBB4
NEFL EGR3 FXN PSAP LGALS1 CTF1 CADM4 CD200 RAB3A NTF3 CNP CYCS GJB1 PDGFB RAP2B RAB1B SAR1A ARF3 ARSA NF2 FOSL1 NCOA1 SORD CXCL5 CBR3
BDNF PI3 GNAS FGF4 AREG FERMT2 FOSB PAX3 KITLG TYRO3 MRAP ATIC CREB1 MECOM HGF CCND1 CDKN1B PCNA MMP2 NOS2 MMP9 STAT1 IGF1
